PMC2854193__F1
Homo sapiens, Harmonizome dataset PFOCR Pathway Figure Associations 2023

Autophagy Genes as Tumor Suppressors (Pathway Figure Optical Character Recognition, )

Study: PMC2854193
Link: https://pfocr.wikipathways.org/figures/PMC2854193__F1.html
Set type: pathway

Genes (12):
ATG12 MTOR TSC2 ATG10 ATG4C UVRAG ATG7 TSC1 ATG3 ATG101 AMBRA1 PTEN
